# Kidney - T-cells (cell type enriched in tissue)

Organism: Homo sapiens
Source: Human Protein Atlas

Genes (109):
TRBV7-2, KIF21B, CD6, NME8, SH2D1A, KLRK1, CD3D, PSTPIP1, ZNF683, ITK, LCK, CD247, C5orf58, ZNF80, HEATR9, PTPRC, PATL2, JAML, GPR18, TTC24, RAB44, SLA2, GNLY, CXCR4, RTP5,
DEF6, TRBC1, GPR174, EOMES, DPEP2, UBASH3A, ARHGAP45, FCHO1, PARP15, PLCB2, SIRPG, NCR3, SLFN14, ZNF831, TRAT1, TRAV8-6, KLRC4, GZMM, MAP4K1, CARD11, ICOS, PYHIN1, NLRC3, IL2RB, TRBV6-5,
SMTNL1, TRBV6-6, SP140, RASAL3, MYO1G, CD96, TAGAP, RGS1, C11orf21, TRBC2, WNT10B, CTSW, CD3E, FMNL1, TRGC2, PTPN22, CD5, ARHGAP9, P2RY10, NCF1, CD69, PTGDR, ERMN, CD3G, TBC1D10C,
ITGAX, NKG7, SLFN12L, IDO1, TBX21, ITGAL, CTLA4, CD8A, BCL11B, GBP5, GRAP2, GZMH, H2BC26, CCL5, GFI1, GZMB, ITGAD, KLRB1, CD28, CD8B, DTHD1, CD2, TMC8, TRDC, FASLG,
ZAP70, TIGIT, CD244, THEMIS, ACAP1, TESPA1, CCL4, TRBV18, PRR33
